Organism: Arabidopsis thaliana
Source: miEAA, miRBase Family precursor

microRNAs (2):
- ath-MIR841a
- ath-MIR841b

microRNA set: MIR841
